Organism: Homo sapiens
Source: miEAA, GO Annotations indirect mature

microRNAs (45):
hsa-let-7a-5p, hsa-miR-6511a-5p, hsa-miR-365a-3p, hsa-miR-4441, hsa-miR-26a-5p, hsa-miR-4270, hsa-miR-155-5p, hsa-miR-125a-3p, hsa-miR-451a, hsa-miR-571, hsa-miR-4756-5p, hsa-let-7f-5p, hsa-miR-377-5p, hsa-miR-1827, hsa-miR-2467-3p, hsa-miR-1910-3p, hsa-miR-4257, hsa-miR-6754-5p, hsa-miR-1321, hsa-miR-9-5p, hsa-miR-219a-1-3p, hsa-miR-149-5p, hsa-miR-6753-5p, hsa-let-7c-5p, hsa-miR-136-5p,
hsa-miR-146a-5p, hsa-miR-106a-5p, hsa-miR-6086, hsa-miR-6516-5p, hsa-miR-3174, hsa-miR-1-3p, hsa-miR-6499-3p, hsa-miR-107, hsa-miR-124-3p, hsa-miR-223-3p, hsa-miR-3612, hsa-miR-650, hsa-miR-146b-5p, hsa-miR-455-3p, hsa-miR-98-5p, hsa-miR-7113-5p, hsa-miR-142-3p, hsa-miR-203a-3p, hsa-miR-335-5p, hsa-miR-4739

microRNA set: negative regulation of collagen biosynthetic process (GO:0032966)
